Organism: Homo sapiens
Source: Enrichr library DisGeNET
Set type: genes associated with a disease
Resource: https://www.disgenet.org

Genes (117):
- NR1I2 (nuclear receptor subfamily 1 group I member 2)
- TMPRSS13 (transmembrane serine protease 13)
- GNAQ (G protein subunit alpha q)
- MAGEL2 (MAGE family member L2)
- SMS (spermine synthase)
- RBMY1A1 (RNA binding motif protein Y-linked family 1 member A1)
- BRAF (B-Raf proto-oncogene, serine/threonine kinase)
- ACADS (acyl-CoA dehydrogenase short chain)
- PRNP (prion protein (Kanno blood group))
- MSMB (microseminoprotein beta)
- PWAR1 (Prader Willi/Angelman region RNA 1)
- UBE3A (ubiquitin protein ligase E3A)
- ADIPOQ (adiponectin, C1Q and collagen domain containing)
- HDC (histidine decarboxylase)
- CD36 (CD36 molecule (CD36 blood group))
- ADIPOR2 (adiponectin receptor 2)
- NDN (necdin, MAGE family member)
- MAGED1 (MAGE family member D1)
- CRP (C-reactive protein)
- SETDB1 (SET domain bifurcated histone lysine methyltransferase 1)
- SNHG14 (small nucleolar RNA host gene 14)
- GABRB3 (gamma-aminobutyric acid type A receptor subunit beta3)
- CDKN1C (cyclin dependent kinase inhibitor 1C)
- SLC2A10 (solute carrier family 2 member 10)
- STMN1 (stathmin 1)
- TSPY1 (testis specific protein Y-linked 1)
- MECP2 (methyl-CpG binding protein 2)
- FMR1-IT1 (FMR1 intronic transcript 1)
- BEST1 (bestrophin 1)
- SNORD14D (small nucleolar RNA, C/D box 14D)
- TUBGCP5 (tubulin gamma complex component 5)
- CHPT1 (choline phosphotransferase 1)
- RETN (resistin)
- DIO3 (iodothyronine deiodinase 3)
- GHRH (growth hormone releasing hormone)
- AGRP (agouti related neuropeptide)
- SNURF (SNRPN upstream open reading frame)
- IL6 (interleukin 6)
- ANKRD36B (ankyrin repeat domain 36B)
- GHRL (ghrelin and obestatin prepropeptide)
- MKRN3 (makorin ring finger protein 3)
- WHAMMP3 (WHAMM pseudogene 3)
- PRDM9 (PR/SET domain 9)
- LEP (leptin)
- DDX53 (DEAD-box helicase 53)
- GHR (growth hormone receptor)
- GH1 (growth hormone 1)
- DHDDS (dehydrodolichyl diphosphate synthase subunit)
- NIPA2 (NIPA magnesium transporter 2)
- SNORD109B (small nucleolar RNA, C/D box 109B)
- DMD (dystrophin)
- TYR (tyrosinase)
- SNRPN (small nuclear ribonucleoprotein polypeptide N)
- GABRA5 (gamma-aminobutyric acid type A receptor subunit alpha5)
- PRICKLE1 (prickle planar cell polarity protein 1)
- LEPR (leptin receptor)
- PWRN1 (Prader-Willi region non-protein coding RNA 1)
- SMN2 (survival of motor neuron 2, centromeric)
- RBMY1D (RNA binding motif protein Y-linked family 1 member D)
- ZNF654 (zinc finger protein 654)
- F2R (coagulation factor II thrombin receptor)
- SNORD14B (small nucleolar RNA, C/D box 14B)
- LMLN (leishmanolysin like peptidase)
- FMR1 (fragile X messenger ribonucleoprotein 1)
- MKRN3-AS1 (MKRN3 antisense RNA 1)
- H19 (H19 imprinted maternally expressed transcript)
- OCA2 (OCA2 melanosomal transmembrane protein)
- MARK2 (microtubule affinity regulating kinase 2)
- SNORD116-1 (small nucleolar RNA, C/D box 116-1)
- IGF1 (insulin like growth factor 1)
- POMC (proopiomelanocortin)
- SLC52A2 (solute carrier family 52 member 2)
- PWARSN (Prader Willi/Angelman region RNA, SNRPN neighbor)
- NIPA1 (NIPA magnesium transporter 1)
- NPAP1 (nuclear pore associated protein 1)
- TWIST1 (twist family bHLH transcription factor 1)
- DAZ1 (deleted in azoospermia 1)
- RBMY2DP (RNA binding motif protein Y-linked family 2 member D, pseudogene)
- ATP10A (ATPase phospholipid transporting 10A (putative))
- GHSR (growth hormone secretagogue receptor)
- SNORD115-1 (small nucleolar RNA, C/D box 115-1)
- PROCR (protein C receptor)
- RSS
- SNORD35B (small nucleolar RNA, C/D box 35B)
- HERC2 (HECT and RLD domain containing E3 ubiquitin protein ligase 2)
- AVP (arginine vasopressin)
- SNORD15A (small nucleolar RNA, C/D box 15A)
- MST1 (macrophage stimulating 1)
- STOML3 (stomatin like 3)
- UROD (uroporphyrinogen decarboxylase)
- GABRG3 (gamma-aminobutyric acid type A receptor subunit gamma3)
- SMN1 (survival of motor neuron 1, telomeric)
- ADIPOR1 (adiponectin receptor 1)
- ATR (ATR checkpoint kinase)
- ROR2 (ROR family WNT receptor 2)
- CEP63 (centrosomal protein 63)
- COL4A5 (collagen type IV alpha 5 chain)
- PIK3CA (phosphatidylinositol-4,5-bisphosphate 3-kinase catalytic subunit alpha)
- CPAP (centrosome assembly and centriole elongation protein)
- SNORD115@
- HTR2C (5-hydroxytryptamine receptor 2C)
- PWAR5 (Prader Willi/Angelman region RNA 5)
- CYFIP1 (cytoplasmic FMR1 interacting protein 1)
- BCR (BCR activator of RhoGEF and GTPase)
- THAS (thoracoabdominal syndrome)
- NPY (neuropeptide Y)
- HCRT (hypocretin neuropeptide precursor)
- SNORD116@
- GREM1 (gremlin 1, DAN family BMP antagonist)
- SNORD14C (small nucleolar RNA, C/D box 14C)
- SNORD14E (small nucleolar RNA, C/D box 14E)
- DLK1 (delta like non-canonical Notch ligand 1)
- SNORD109A (small nucleolar RNA, C/D box 109A)
- GOLGA8EP (golgin A8 family member E, pseudogene)
- SCG2 (secretogranin II)
- POM121 (POM121 transmembrane nucleoporin)
- ZNF274 (zinc finger protein 274)

Set: Prader-Willi Syndrome
